# corneal endothelial dystrophy

Organism: Xenopus tropicalis
Source: Alliance of Genome Resources disease annotations
Evidence codes: IEA electronic annotation

A corneal dystrophy that affects the corneal endothelium and/or the descemet membrane.

Associated genes (1):
- prdx3 (peroxiredoxin 3): implicated via orthology, IEA based on PRDX3 (Hsa)

Further genes annotated to more specific terms (16):
- agbl1 (AGBL carboxypeptidase 1)
- c3 (complement C3)
- cdkn1a (cyclin-dependent kinase inhibitor 1A)
- clu (clusterin)
- col8a2 (collagen, type VIII, alpha 2)
- LOC100491968 (complement C3)
- LOC100492134 (complement C3)
- LOC100492966 (A.superbus venom factor 1)
- LOC100497762 (complement C3)
- LOC100497914 (complement C3)
- LOC101734099 (complement C3)
- LOC108646250 (complement C3)
- loxhd1 (lipoxygenase homology PLAT domains 1)
- slc4a11 (solute carrier family 4 member 11)
- tcf4 (transcription factor 4)
- zeb1 (zinc finger E-box binding homeobox 1)

Identifier: DOID:0060443
Synonyms: dystrophy of corneal endothelium; endothelial dystrophy
Parent terms: is a corneal dystrophy
Child terms with annotated genes: congenital hereditary endothelial dystrophy of cornea (1); Fuchs' endothelial dystrophy (16)
